Life stage: 475 min post first-cleavage Ce
Species: Caenorhabditis elegans
Database: WormBase development annotations
Description: The time period encompassing the 475th minute post first cleavage at 20 Centigrade with respect to Sulston's lineage tree.
Identifier: WBls:0000586
Parent terms: is a occurrent; is a C. elegans life stage occurring during 2-fold embryo; part of 2-fold embryo Ce

Genes expressed at this stage: WBPaper00040986 (56):
alr-1, ama-1, attf-4, C25D7.10, C50F7.5, cdc-5L, ceh-16, ceh-21, ceh-41, ceh-43, ceh-6, cep-1, cnd-1, dhhc-10, die-1, dsl-1, egl-27, egl-5, elt-1, elt-6, eor-1, F21D5.9, fkh-4, gadr-1, ges-1,
glp-1, lin-26, lin-39, lsy-27, mab-5, madf-10, mnm-2, moe-3, myrf-2, nfyb-1, nhr-171, nhr-23, nhr-25, nhr-49, nhr-68, nhr-69, pal-1, pgp-3, pha-4, R144.3, rad-54.L2, rbm-26, saeg-2, sdz-28, sup-37,
swsn-7, tbx-8, tps-2, ttx-3, unc-130, zip-8
